GO term: cell-substrate junction
Species: Xenopus tropicalis
Database: Gene Ontology annotations
Description: A cell junction that forms a connection between a cell and the extracellular matrix.
Identifier: GO:0030055
Synonyms: cell-matrix junction
Parent terms: is a anchoring junction
Child terms with annotated genes: focal adhesion (80); muscle tendon junction (1); hemidesmosome (3)
Aspect: cellular component
Evidence codes: IBA biological aspect of ancestor

Genes annotated directly (3):
- sorbs1 (sorbin and SH3 domain containing 1): is active in, IBA
- fermt3 (FERM domain containing kindlin 3): is active in, IBA
- pgm5 (phosphoglucomutase 5): is active in, IBA

Further genes annotated to more specific terms (82):
- asap3 (ArfGAP with SH3 domain, ankyrin repeat and PH domain 3)
- cav3.2 (caveolin 3, gene 2)
- itgb7 (integrin subunit beta 7)
- dixdc1 (DIX domain containing 1)
- zyx (zyxin)
- XB5932841 (provisional ortholog of caveolin 2)
- itgb1 (integrin subunit beta 1)
- neb (nebulin)
- tns1 (tensin 1)
- adgrb1 (adhesion G protein-coupled receptor B1)
- vcl (vinculin)
- smpx (small muscle protein X-linked)
- xirp2 (xin actin binding repeat containing 2)
- lasp1 (LIM and SH3 protein 1)
- fblim1 (filamin binding LIM protein 1)
- tns4 (tensin 4)
- arhgap24 (Rho GTPase activating protein 24)
- nrp1 (neuropilin 1)
- cav2 (caveolin 2)
- cpne1 (copine I)
- bcar1 (BCAR1, Cas family scaffold protein)
- tln1 (talin 1)
- lims1 (LIM-type zinc finger domains 1)
- itgb6 (integrin subunit beta 6)
- pdpk1 (3-phosphoinositide dependent protein kinase 1)
- fermt1 (FERM domain containing kindlin 1)
- map2k1 (mitogen-activated protein kinase kinase 1)
- tgfb1i1 (transforming growth factor beta 1 induced transcript 1)
- ptk2b (protein tyrosine kinase 2 beta)
- atat1 (alpha tubulin acetyltransferase 1)
- itgav (integrin subunit alpha V)
- ptk2 (protein tyrosine kinase 2)
- slc6a4 (solute carrier family 6 (neurotransmitter transporter), member 4)
- peak1 (pseudopodium-enriched atypical kinase 1)
- dst (dystonin)
- wasf1 (WASP family member 1)
- parvg (parvin gamma)
- actn1 (actinin alpha 1)
- parva (parvin alpha)
- ambra1 (autophagy/beclin-1 regulator 1)
- palld (palladin, cytoskeletal associated protein)
- ilk (integrin linked kinase)
- actb (actin, beta)
- parvb (parvin beta)
- itgb4 (integrin subunit beta 4)
- xirp1 (xin actin binding repeat containing 1)
- tns3 (tensin 3)
- tes (testin LIM domain protein)
- cav1 (caveolin 1)
- tns2 (tensin 2)
- evl (Enah/Vasp-like)
- erbin (apurinic/apyrimidinic endodeoxyribonuclease 1)
- arhgap26 (Rho GTPase activating protein 26)
- dlc1 (DLC1 Rho GTPase activating protein)
- itgb3 (integrin subunit beta 3)
- flii (FLII actin remodeling protein)
- ptpra (protein tyrosine phosphatase, receptor type A)
- efs (embryonal Fyn-associated substrate)
- pxn (paxillin)
- itgb2 (integrin subunit beta 2)
- itgb8 (integrin subunit beta 8)
- plec (plectin)
- itgb5 (integrin subunit beta 5)
- cttn (cortactin)
- flrt3 (fibronectin leucine rich transmembrane protein 3)
- cass4 (Cas scaffold protein family member 4)
- nedd9 (neural precursor cell expressed, developmentally down-regulated 9)
- vasp (vasodilator stimulated phosphoprotein)
- actg1 (actin gamma 1)
- lpp (LIM domain containing preferred translocation partner in lipoma)
- tln2 (talin 2)
- cav3 (caveolin 3, gene 1)
- itgbl1 (integrin subunit beta like 1)
- cpne3 (copine III)
- fermt2 (FERM domain containing kindlin 2)
- gak (cyclin G associated kinase)
- nox4 (NADPH oxidase 4)
- nexn (nexilin F-actin binding protein)
- fam107a (family with sequence similarity 107 member A)
- prag1 (PEAK1 related, kinase-activating pseudokinase 1)
- flrt1 (fibronectin leucine rich transmembrane protein 1)
- enah (ENAH, actin regulator)
